GO term: positive regulation of eukaryotic translation initiation factor 4F complex assembly
Species: Rattus norvegicus
Database: Gene Ontology annotations
Description: Any process that activates or increases the frequency, rate or extent of eukaryotic translation initiation factor 4F complex assembly.
Identifier: GO:1905537
Synonyms: positive regulation of eIF-4F assembly; positive regulation of eIF4F assembly; up regulation of eIF-4F assembly; up regulation of eIF4F assembly; up regulation of eukaryotic translation initiation factor 4F complex assembly; up-regulation of eIF-4F assembly
Parent terms: is a positive regulation of protein-containing complex assembly; is a regulation of eukaryotic translation initiation factor 4F complex assembly
Regulates: positively regulates eukaryotic translation initiation factor 4F complex assembly
Aspect: biological process
Evidence codes: ISO sequence orthology

Genes annotated directly (1):
- Eif4g1 (eukaryotic translation initiation factor 4 gamma 1): involved in, ISO
